Organism: Homo sapiens
Source: Orphanet rare diseases and associated genes

Associated genes (33):
- ANG (angiogenin): disease-causing germline mutation(s), PMID:23941283 PMID:20301623
- ANXA11 (annexin A11): disease-causing germline mutation(s), PMID:28469040
- ATXN2 (ataxin 2): major susceptibility factor, PMID:24085347
- C9orf72 (C9orf72-SMCR8 complex subunit): disease-causing germline mutation(s), PMID:24085347
- CCNF (cyclin F): disease-causing germline mutation(s), PMID:27080313
- CFAP410 (cilia and flagella associated protein 410): disease-causing germline mutation(s), PMID:27455348 PMID:26974433
- CHCHD10 (coiled-coil-helix-coiled-coil-helix domain containing 10): disease-causing germline mutation(s), PMID:25113787 PMID:25261972 PMID:25113788
- CHMP2B (charged multivesicular body protein 2B): disease-causing germline mutation(s), PMID:20352044 PMID:23155438 PMID:16807408
- DAO (D-amino acid oxidase): disease-causing germline mutation(s), PMID:24085347 PMID:20368421
- DCTN1 (dynactin subunit 1): candidate gene tested, (not yet assessed) PMID:23941283
- ERBB4 (erb-b2 receptor tyrosine kinase 4): disease-causing germline mutation(s), PMID:24119685
- FIG4 (FIG4 phosphoinositide 5-phosphatase): disease-causing germline mutation(s), PMID:24085347
- FUS (FUS DNA/RNA binding protein): disease-causing germline mutation(s), PMID:24085347
- GLE1 (GLE1 RNA export mediator): disease-causing germline mutation(s), PMID:25343993
- GLT8D1 (glycosyltransferase 8 domain containing 1): major susceptibility factor, PMID:30811981
- HNRNPA1 (heterogeneous nuclear ribonucleoprotein A1): disease-causing germline mutation(s), PMID:23455423
- LRP12 (LDL receptor related protein 12): disease-causing germline mutation(s), PMID:37339631
- MATR3 (matrin 3): disease-causing germline mutation(s), PMID:24686783
- NEFH (neurofilament heavy chain): major susceptibility factor, PMID:23941283
- NEK1 (NIMA related kinase 1): major susceptibility factor, PMID:26945885
- OPTN (optineurin): disease-causing germline mutation(s), PMID:24085347
- PFN1 (profilin 1): disease-causing germline mutation(s), PMID:22801503 PMID:23428184 PMID:24085347
- PRPH (peripherin): major susceptibility factor, PMID:20363051
- SOD1 (superoxide dismutase 1): disease-causing germline mutation(s), PMID:20301623 PMID:23941283
- SQSTM1 (sequestosome 1): disease-causing germline mutation(s), PMID:23303844 PMID:24138988 PMID:22084127
- TAF15 (TATA-box binding protein associated factor 15): candidate gene tested, (not yet assessed) PMID:21438137
- TARDBP (TAR DNA binding protein): disease-causing germline mutation(s), PMID:24085347
- TBK1 (TANK binding kinase 1): major susceptibility factor, PMID:25700176
- TREM2 (triggering receptor expressed on myeloid cells 2): major susceptibility factor, PMID:24535663
- UBQLN2 (ubiquilin 2): disease-causing germline mutation(s), PMID:24085347
- UNC13A (unc-13 homolog A): major susceptibility factor, PMID:24931836 PMID:19734901
- VAPB (VAMP associated protein B and C): disease-causing germline mutation(s), PMID:20301623 PMID:23941283
- VCP (valosin containing protein): disease-causing germline mutation(s), PMID:24085347

Disease: Amyotrophic lateral sclerosis
A rare neurodegenerative disease characterized by progressive muscular paralysis reflecting degeneration of motor neurons in the primary motor cortex, corticospinal tracts, brainstem and spinal cord.
Identifier: ORPHA:803
Parent terms: is a Genetic neurodegenerative disease; is a Rare neurodegenerative disease; is a Motor neuron disease
